Organism: Homo sapiens
Source: miEAA, NPInter mature

microRNAs (6):
hsa-miR-331-3p hsa-miR-485-3p hsa-miR-877-3p hsa-miR-28-3p hsa-miR-219a-5p hsa-miR-615-3p

microRNA set: SHKBP1
